GOBP_PROSTANOID_BIOSYNTHETIC_PROCESS
Mus musculus, MSigDB 2026.2.Mm, GO biological process

prostanoid biosynthetic process

Exact source: GO:0046457

Members (34):
Anxa1 Avp Avpr1a Cd74 Cthrc1 Daglb Edn1 Edn2 Fabp5 Hpgds Il1b Mapk9 Mif Pibf1 Pla2g10 Pla2g3 Pla2g4a Pla2g4f Plaa Pnpla8 Prxl2b Ptgds Ptges Ptges2 Ptges3
Ptges3l Ptgis Ptgs1 Ptgs2 Sco1 Sigmar1 Sirt1 Sphk1 Tbxas1
